Organism: Homo sapiens
Source: Harmonizome dataset JASPAR Predicted Human Transcription Factor Targets 2025
Set type: transcription factor
Association: target gene-transcription factor associations predicted using known transcription factor binding site motifs
Measurement: association by computational motif search

Genes (2500):
AKAP17A, H4C15, H3C7, CST8, MSR1, OPN1MW3, PRR23D2, OR8H2, SLC38A1, ZRANB1, DLC1, GYPE, ITGA10, PP2D1, TUSC3, TAAR8, CD163, CD200R1, GPR21, YY2, EVI5, OR4K17, HTR3E, OR9K2, MMP12,
SLC13A1, POSTN, OR4C6, SLC5A12, BUB1B-PAK6, FCRLB, ABCA10, OR6C6, PCDHGA9, OMD, CREB5, OR8H3, PCDHB14, CLRN3, OR8G1, TMEM212, PFDN4, API5, ZFAND2B, OR2L5, GMNC, PSMA7, DUSP28, TSPAN19, LRRIQ1,
FABP9, OR8U1, MEF2C, CFI, OR52N4, PRPSAP2, TMPRSS11B, LURAP1L, OR5D16, TRIM49D2, OR2G6, OR5T3, CTR9, KLB, FABP2, PTPRQ, IBSP, SNX2, ARTN, CCDC172, ZNF620, RGS18, ZNF619, ASMT, LRRC37A3,
UBE2E3, NLRP4, SPMIP7, COPS2, DOT1L, IGSF5, OR4K14, ZNF117, ERV3-1, SLC25A46, UBA3, PDK4, ETFRF1, RGS1, IFNE, TAX1BP1, KIAA0408, ADH7, KIF2B, RBM33-DT, EIF4EBP2, TRIP4, PCLAF, PDE8B, MRPL48,
DDI2, FASLG, EPYC, WFDC11, PCDHA6, AFF1, HEPACAM2, GNAO1, CRB1, OR6C3, DCAF8L2, OR4S2, ZC3HAV1, SPTA1, OR4K2, CYLC2, RNASE9, DNM3, OR7C2, CLDN12, GPRC6A, OR2M3, IQCJ, PLN, OR4L1,
ASB4, OR8J3, OR5L2, ASB14, SMARCAD1, SLCO1B3, GPHRA, AICDA, HEPH, IL5, SUCNR1, DYDC2, PTHLH, OR5D18, TMEM209, RNLS, TMED7-TICAM2, PRR27, CSN1S1, VWA2, DEFB112, OR2L2, OR5AL1, KLRC2, PCYOX1,
MARCHF2, FUT5, TM4SF20, H2BC4, TRIM48, TMEM17, OR4Q3, ODAM, SPATA7, PCDHA3, AKR1C1, OR2A25, KLRF1, TENT2, AGFG2, GPR141, OR52A1, CYP7A1, OR4N2, ENTHD1, TRAFD1, FAABTP, ASB11, FGF12, DNAI7,
TMPRSS11F, ICE1, TSPAN6, SPATA9, LRRC69, LRRC70, KLHL41, OR10AG1, OR2L13, TAS2R10, CUBN, NDEL1, CPA5, FNDC7, HECA, TRIM64, PITRM1, RFPL4AL1, RFPL4A, PMF1-BGLAP, NIPSNAP3A, LIPI, GOLGA8N, SPRYD4, ETNK1,
OR10K1, OR5K3, COBLL1, SOSTDC1, PSKH2, S1PR1, IL9, TFEC, PLCL2, WDR41, SCN3A, TMEM156, PM20D1, CRYGS, HTR3B, OR5M3, STRIT1, COL14A1, IGSF6, OR2L3, GLRX2, FUNDC2, ADAM20, XPOT, DSCAM,
PMEL, IMMP1L, PM20D2, TECTB, RRH, GLMN, SLCO1B1, OR4K5, SCYL2, MIPEP, PGC, GSTA5, SULT1E1, GFRA1, CAPN7, OR13G1, FYCO1, SUPT20HL1, PXDNL, CTSV, FIBIN, RAP1B, DTNA, NECTIN3, ZNF417,
OR5AS1, DTD1, SLC18A1, CCDC7, KRTAP21-2, OR2T12, OR13A1, PIK3C2G, OR10G4, DEFB105A, DYNC2H1, CEPT1, TMPRSS11A, SNX24, ABCA9, CYLC1, DMAC1, CMC2, OR10G8, OR4Q2, SPDYE8, SCHIP1, ZNF784, SPATA6L, MYRFL,
OR1L4, PCDHGA10, RBM14-RBM4, GALNTL6, LHX8, COL28A1, CDC42SE2, CXCL8, RXFP2, PCDHB12, MLPH, MALRD1, ROS1, PCDHA11, NOX3, DCBLD1, CSNK2A2IP, PRDM9, TMEM39B, GNAT3, OR6F1, EBAG9, CCNB1IP1, OR5P3, TRAK2,
SHOC2, DGKB, ARHGEF18, EPC1, SNCAIP, RIC8B, HSFY1, ZBTB33, CWC27, DACT1, GYPB, MOCS2, PRAMEF26, NYAP2, TLR1, TLR6, MRPS30, CTLA4, OR4C11, SCML4, TARP, IDS, BPNT1, OR5T2, HYAL4,
ELMOD1, SLC15A5, ZMPSTE24, GNL3, CHGA, OR1Q1, DDX60L, ZNF681, ANKUB1, ZBBX, OCLN, CATSPERB, UBN2, SRI, ABCB1, CCDC152, GMNN, GABRA1, KRT24, DTHD1, OR10K2, CPNE2, TRAPPC3L, WDR76, MFAP1,
RRAGB, COL5A2, TOX4, STX19, DLGAP5, EHHADH, CTAGE8, LRRC19, UGT3A1, AGR3, HTR4, ANGPTL3, OR5AR1, OR10A3, KRTAP22-2, CSGALNACT2, RSPH4A, SELENOI, AGXT, IL36RN, VLDLR, NAPG, PSMC2, PRKG2, ALG13,
CEACAM21, ARHGEF26, CXXC4, MYH15, ZNF585A, TRPC1, ACY1, PCDHGA7, HESX1, DEFB114, OR5I1, CENPF, GYS2, OR8I2, EYS, CCNG1, LEKR1, MYPN, SPRY1, DLX1, IL15, TRPM8, GPA33, GRIA1, DUXB,
GJA8, SLC9A4, NPVF, FMO4, DEFB130A, FAM240A, SSU72L6, DEFB119, NME9, LRRN3, GJE1, MSRB3, CR2, CNTNAP2, CD200R1L, CRYAB, VPS72, L3MBTL1, PCDHA10, ZNF536, ZNF596, OR10Z1, CEP290, PTPRC, SOCS4,
SPRR2E, YAP1, RTL8C, SLCO1B3-SLCO1B7, SCPPPQ1, SBDS, MANEA, DIRAS3, OR6C65, NXPE1, ANXA10, ZNF728, ELP4, KLHL15, PTPN22, POLR3B, CYSLTR1, DAPK1, APOH, PLGLB1, SLITRK6, TUBD1, ANKRD30B, LCOR, OR1A2,
PPP1R9B, KLRK1, TMPRSS11E, ITFG1, LACTB2, ANO5, RADX, H2AC11, DEFB126, SLC16A7, OR2A14, IQCF1, SLC35F4, XIRP2, EBLN2, OR2T10, OR8H1, OR51F1, CD83, ADAM28, SPINT4, FAM110A, PPARG, OR4N5, OR8D1,
CCR2, OR6C68, MGAT4C, OR56B2, CPA4, CCR8, CPAMD8, EVI2B, EMB, TSLIG3B, COPS3, MAB21L2, GABRG1, OR8K1, SUCO, CENPW, DPYD, CORT, CABLES1, OR11H7, ALG10B, OPN3, ZNF444, FAM240B, OR4M2B,
OR52J3, FKTN, ASB15, OR2M2, ABCB5, RNF125, PCDHGB7, CLCA4, BCAS4, CLEC2D, DSPP, OR4P4, OR10A7, TNKS, CFHR3, PCDHB15, NUBP2, OOSP1, OSTN, IGSF23, SMIM30, ATXN7L3B, OR4C45, OR5T1, MANBAL,
A1CF, SLC26A3, SAMSN1, OTP, PLCL1, PROSER2, OR56B4, ABCA6, TCEAL4, NUDT15, SPINK6, FFAR2, ZNF280A, VN1R1, ZPBP, GPC6, EFCAB5, SPIRE2, MORC1, FAM47B, PAFAH1B1, MSANTD3-TMEFF1, SPNS1, PNKD, OR5K4,
BBS12, AMY2B, GLIPR1L1, VDAC3, YJU2B, CEP128, BMX, CARD8, KCTD4, B3GNT5, GLRA2, CTNNB1, CSTL1, FPR1, B3GLCT, OPRPN, CPHXL, EPB41L1, OR6C74, OR6C76, ZNG1B, TRIM51, DPH2, NACA, GAR1,
TRIM24, SULT1C4, CSTF3, NLRP11, PRAMEF6, SPINK13, OR1L8, GPR52, SACK1B, SERTAD4, UTP20, LRIT3, ARHGEF33, VN1R5, PCNX4, BRIP1, DNAJC12, ZNF595, TEKT3, PCDHGA5, OR5D14, KRTAP19-8, ACBD7, ELMOD2, TSHR,
CASP8, CARD18, AGTR2, LIX1, AP1AR, EIF2S3B, ARL14EP, CLVS2, PCDHA9, AASDHPPT, OR4F15, OR5J2, MARS2, ANTXR2, PSKH1, CLDN34, OR4C16, NTMT2, PNLIP, TTC12, SNX31, TARS2, NSUN7, ZNF486, SENP8,
SCG2, ZNF90, RNF212B, SPTAN1, IGIP, CDRT4, MROH9, RASGRP3, SLC22A9, SLC23A1, OAS1, COG3, COPS5, MSANTD3, TVP23C-CDRT4, INVS, MAGOHB, HLA-DQB2, ZNF519, SALL4, RASSF6, OR8S1, TBL1X, MTR, NKAPD1,
C6orf89, OR6Y1, ZMAT4, FAM47E-STBD1, TMEM225B, CACNG8, OR4F17, RIPOR1, KCTD6, NUDT19, CYTIP, ZCCHC8, OR6N1, TDRKH, CHURC1-FNTB, RTTN, KRTAP2-2, PSMB1, HFE, DCN, PAGE5, EED, PFKM, RBMXL2, OR9Q2,
ZNF670, ZFP69, ZNF292, SAYSD1, THEMIS, RNF133, CMTR1, TM4SF4, UGT1A5, FCGR1A, BCAP29, OR2J1, BAZ1A, MRPL58, TRIM51G, SRD5A3, LGALS9C, INSL5, PAG1, ANKRD44, SLC16A9, CD1E, DYRK1A, LRRTM3, RB1CC1,
IL38, SLC2A2, FKBP14, ACSS3, HLA-DMB, TRIM6-TRIM34, DEFB107B, CERKL, HDAC1, OR1B1, BPIFC, MACC1, CDC73, ERMP1, HMSD, DMAP1, SNRPN, OR5H6, IDO2, GZMH, OPN5, AP5M1, TMEM126A, MYH1, MYH4,
EIF4H, BRD3OS, SUGCT, FAM204A, DCD, NFATC4, PCDHGA3, ERMN, DEFB110, AGBL5, GRWD1, HTN3, STRADB, RNASEL, NUDCD1, ZNF664, TMEM176B, COL4A6, COL4A5, TAS2R9, ITGAV, STARD3NL, OR14J1, NDNF, MPV17L,
TRIM22, FRMPD4, VANGL2, GOLGA1, PEX7, CLEC17A, TRPA1, GOLGA8T, GOLGA8H, GOLGA8J, MS4A1, OR5L1, NDUFA8, NBPF19, CDKL4, IGBP1, KRTAP19-4, ATP6V0A4, BPIFA1, KCNJ13, RERGL, MAVS, SETD1B, KRTAP4-4, SLC22A7,
ITIH2, TAS2R13, TRPC6, OR10C1, DDIAS, OR5M1, TCP11X2, OR8B12, NBPF4, CHRFAM7A, SZT2, PPIP5K2, MED8, HIGD1B, ZNF518A, OR2B2, GIN1, TLR8, PCBP2, SORBS3, SLC25A38, ZIM3, PDHX, PRKDC, OXSM,
ZNF789, CCDC54, TYRO3, SEC11C, UFM1, ZNF212, FUT9, ZNF737, SLC38A11, PCDHGA12, CNDP2, TDO2, OR2B11, THSD1, SGK3, PBOV1, HNRNPA1L2, FETUB, OR6M1, OSBPL9, OR5K2, PDCD2L, ENAM, RBBP6, COL4A2,
IL12RB2, CCDC81, OR6C2, SLAMF7, SLC11A2, CTNNBL1, TNPO1, CFC1, GCG, PROC, VDAC2, ANO3, PKD2L2, TMLHE, MYH8, A4GNT, YPEL2, C3AR1, HAO1, PHF24, FLACC1, WASH8P, MAGEB17, PPP1R36, CXCL13,
SIDT1, DMRTB1, CTSS, RPTN, SMIM19, RIPPLY2, DCTN6, VWA8, MAT2B, TCEANC, ALAS2, APPL1, PUS3, AGPAT4, CEP41, RNASE3, RNASE2, SNTG1, TMC1, CRY2, ARSF, DRAM2, PCDHB3, TIPARP, MEP1A,
SLC22A10, OR4N4, PRRG4, OR4F6, PRKCH, ZCCHC13, UTS2, OR52E1, SLC48A1, USP43, TMPRSS3, OR2T8, GORAB, SLF1, OR4N4C, FCER1A, MGA, RRM2, SMR3A, KRT222, SPATA31E1, THADA, PALMD, MPZL3, ACSM4,
FLG2, BCAS2, IL34, EI24, CD101, SMTN, OTOL1, SGCG, FAM216A, MRO, MAGED2, SERF1A, SERF1B, GIMAP2, HECTD2, ADAD1, ASPN, FOLR2, OR4K1, BLK, GLYAT, TPBG, CD163L1, FGL1, TRIM13,
TRPS1, KLRC1, CCDC116, FIGN, ATP12A, SIN3A, CXCL11, DMXL1, CASP10, NPIPB11, PBRM1, OR2D3, POU2F1, TOR1AIP1, VSIG2, MRNIP, ASDURF, DEFB130B, STS, SEC23B, IL31RA, MRPL9, DEPTOR, KIFAP3, SPATA13,
ILDR2, TDRD15, ATP6V0A1, ZNF677, MAEL, SLITRK1, THEM4, IFNG, CTIF, FBN2, GTPBP1, ARHGAP11B, PDE7B, SLC35G1, FAM24A, CFHR4, CLEC3B, BEST3, MS4A3, PAPOLG, HRNR, H4C7, GSTA1, GSTA2, PAMR1,
MC2R, LDHD, GRAMD2B, AGAP4, RNF128, DDHD2, ANKFN1, NXNL2, LMNB1, CLPSL2, APOL3, LRRC31, ZFP30, KRTAP4-2, HFM1, FAM110B, CRIPT, RGPD1, OR2J3, TMEM191B, TGIF2LX, PTX3, MAGEB16, PPP3R1, SUCLA2,
GRXCR1, SPDYE18, CLDN10, IARS1, PYDC5, VEGFD, GPR149, PLA1A, CUZD1, PCDHGA6, HSD17B3, TFAM, BNIP3L, WFDC13, ZNF766, NMS, RASSF8, ZNF43, NPM1, USP20, CUL4B, MIER3, GTF2IRD2B, PLAUR, MECP2,
CCDC18, TRIM60, RSPH14, GDF5, OTOR, CFH, FBXO16, CDADC1, HLA-A, HMBS, FANCG, PLEKHF2, TRAPPC8, EPGN, IL13, ATAD1, RNASE12, SLC7A9, PRAMEF11, CTAGE15, ZNF546, ZBTB35, KCNK2, PCED1B, MRPL47,
SLC40A1, CLK4, MGST1, DEFB113, TSACC, PIN4, LIMK1, SCAP, CHD7, MPZ, OR51L1, CA13, HAUS6, FANCD2, XKR9, LMO7, PPP1R10, NCF1, PCDHB4, OR4K15, ADAM32, OR52H1, UPK3B, LDHA, GJA9,
FAR1, OR11A1, TEK, ZNF687, ARL14EPL, HTR3A, IMPG2, ZNF608, GPR32, DPY19L4, HAO2, NBDY, MRE11, GARS1, KDM1A, SPATA18, EPHA3, FGB, ABHD5, LPL, ZNF614, BAAT, PIBF1, ZNF14, FAM153A,
RUNX2, ST3GAL6, DNAL1, EDARADD, TIA1, FDXACB1, NTS, GASK1B, TEX46, PHOX2B, ZNF112, PDK2, GOLGA8B, OR2T33, WIF1, KDM2B, PCDHGA1, IL20RB, CMC4, FAM174B, TAF2, KMO, GEMIN2, KCTD3, TNMD,
ZNF93, EYA4, PCDHGA11, SDC2, JCHAIN, CCDC38, TNIP3, GABRA2, MEF2B, DET1, IL17RD, CRISP3, TNFSF15, YOD1, PPARD, RFK, BTN3A2, OR6C70, LDHB, MICAL1, ACOT1, PCDHA4, CCR6, OR51B2, SP140,
UBLCP1, SLC9A9, SEMA3A, OR2L8, RFXANK, CCDC66, TRIM39, GBP2, CEP162, CD2AP, SLC7A13, MTRES1, PLAAT2, BORCS8-MEF2B, F13B, TUBAL3, CFAP91, VPS13A, IQCJ-SCHIP1, INPP4A, SERPINI2, OR4K13, UGT2B10, NOX1, TRDMT1,
SMC4, MYL1, GLIS3, VPS26A, OR13C5, NME4, ANKEF1, LRRD1, MYH10, BICRAL, SLC25A31, OR4D1, POC5, OR2K2, MKRN2OS, EXOSC10, CDPF1, NUP155, FUZ, GLT6D1, RPP14, ZNF66, KCNH7, LYZL1, PIAS2,
LPA, TPH2, PBDC1, PPP1R7, TSFM, MOGAT1, PPP2R3B, TMEM71, RPUSD3, SPRR1A, MITD1, OR2W3, VAMP7, FABP4, HADHB, RUNDC3B, SERPINE3, SLC35G6, RPL11, MYH14, MRPL30, RDH8, COL3A1, RBL2, PRRC2A,
ST6GALNAC5, FZR1, HTD2, PALS2, GALNTL5, NEIL1, LRRC17, SLCO1A2, PKIG, ARG2, RAD51B, AS3MT, OR51F2, HLA-E, PLA2G1B, PRDX1, MMRN1, ZC2HC1B, SCIN, BFSP1, CRYGA, PLK4, MYCT1, OR5K1, CTHRC1,
SPINK5, OR5B12, NELL2, KLRC3, SWT1, SACS, AKR1E2, CFTR, DSTN, ZMYM4, ZNF221, DNAAF4, CCDC200, OOSP4B, LRTM3, TPD52L3, C8A, TRMU, SMR3B, S100Z, RNF220, RFC3, OR51Q1, ATP6V0D2, ZNF821,
SLCO1C1, AP3S2, NPL, CPSF4, RPL14, BRSK1, SELENOP, RTL9, PLPPR2, FERRY3, FGG, NXF3, ANK2, OR2B3, OR6N2, CDH19, CT83, CADPS2, TSPAN13, IFI35, ZNF674, BDNF, WASF2, PRPS1L1, GLIPR1L2,
FTCDNL1, FOXN3, LSM6, DBR1, POLN, APBB2, JAK2, GLRX5, PIH1D2, EFCAB3, ZNF708, FBXO38, PRSS56, SLC24A4, GEMIN8, OR10G3, ZFP37, RAVER2, PLXNA4, OVCH2, CHD1L, HAUS3, CA1, HSD3B2, PCDHB6,
CD40LG, HINT3, RBBP5, MTMR9, SYK, SEMA4B, SEPTIN14, RARS1, WDCP, ITPRID1, CDC42EP3, SMU1, GLRB, ERCC1, POLR3F, RPL4, LYG2, ACAD10, WFDC10A, IQCB1, LUZP2, REPIN1, SPINK14, GUCY2D, DUSP12,
CASP1, KRT23, UGT1A3, LYRM7, GPR87, NEBL, MTFP1, TUT7, ETFBKMT, CMKLR2, ZFHX4, FANCC, CHCHD2, SCO1, TAAR9, UNCX, OR9I1, LPAR4, OR2AP1, CLPSL1, MFN1, GNG11, PCGF6, METTL2B, IFNAR1,
MAPRE2, NKAPL, APOOL, ZNF124, SAMD9L, FOXC2, GRID2, GSDMB, INSL4, AZIN1, RMND1, PHF3, ZC3HC1, CDY1, SMAD5, CAV1, UGT3A2, SMNDC1, EXOSC2, CCDC28A, DNAJB6, PRCP, TMEM52B, SRPRB, FGF7,
RPL38, ZNF718, TCHHL1, OR2J2, CCDC141, MRPL50, DDX42, ADO, RHOF, CDY2A, ACR, PTPRM, APOBEC1, PLCB1, BPHL, SLC35A3, PELI2, TMPRSS4, FLAD1, COQ8B, OOSP4A, OR9H1, DCPH1, ITGA1, TRIML2,
LEUTX, SFRP4, PELO, MARVELD2, RPL37, DGKH, GRPR, PGBD2, PRL, GPR137B, OR2A42, COQ10B, GZMK, CEP164, LDB2, PHB1, KRTAP2-3, PTPMT1, MACROD2, SYT1, SKA3, IL26, SERPINB8, ERVV-1, KLHL10,
ALDH1B1, COX7A2L, ROCK2, SMIM18, HSD17B2, SSR3, PAGE2, ARL2BP, HOOK3, PRAMEF12, ZMIZ2, OR10R2, CXCR2, OR9A2, RPGRIP1L, PREX2, SUPT20H, NPAT, PCDHGB5, PCDHGB4, NEK4, KRTAP21-3, HTR2A, TM9SF4, KPNA2,
ZKSCAN1, NOP56, USP30, KIAA0825, ARGFX, PSMA4, TMPRSS15, CHP2, XPR1, MEST, SS18L2, ZNF396, JAM3, GALNT3, NEUROD1, MRGPRX3, ACADM, KRTAP13-4, G6PC2, KRTAP4-9, BSPRY, MPP2, LPGAT1, BMP4, TAS2R16,
TRIM42, TRDN, AOX1, DIMT1, PRODH, ZNF554, NDUFA9, SDCBP, OR2W1, MYOM2, FCRL5, SNX1, SNX7, DLAT, TUBB6, GJA10, NME5, ATG10, FDX1, TMEM244, PRODH2, UGT1A4, ZEB2, AIG1, SEZ6,
OR8A1, SLC26A2, ST13, LY86, IPO11, LRGUK, AKAP3, TAS2R7, ANGPT2, GDA, NT5C3A, DNASE2B, STXBP3, KRTAP23-1, RABEPK, ZNF770, OR6K3, OR6K6, RARS2, TMEM41A, ORC3, POP5, CNGA3, MRPS35, MFSD1,
SERPINA7, SHROOM3, OR2T6, BMP10, UFL1, TRPC7, STATH, BORCS7, CIAO2A, PPP4R3C, CCDC196, TMEM272, CENPVL1, H3C13, ZNF892, LRIF1, MGP, PI3, LRRK2, CAPZA2, P2RY12, HMHB1, OAZ3, SCFD1, BTNL2,
CTNNA3, MANSC1, TFAP2D, SCGB2A2, FER, OR10G9, WNT5B, ABRACL, DNAH11, CLCN3, HYDIN, DPPA4, TRIM43, B3GALT5, FMN2, NNT, ATG12, EPC2, WDTC1, CASP4, KITLG, IMMT, DEFB103B, PIGB, CPED1,
RTCA, PCDHB13, PRRG2, ENY2, MYOT, KRTAP15-1, OR10X1, SF3B5, OR9G9, HOXC12, ARID1B, MACROH2A1, GET1, NUDT4B, ALKAL2, GUCA1ANB-GUCA1A, TMEM165, SMPD2, OR4A47, ASXL3, HLA-B, SLC38A9, CHIC1, FANCL, PPIG,
BROX, C8B, BMPER, RMDN2, DENND1C, ALMS1, MUC15, CDKN3, XRRA1, GABRR2, PCMT1, FATE1, EHF, ZNF2, GLYATL3, NANS, GULP1, CLEC7A, PRKG1, PMEPA1, PLGLB2, PPFIBP1, FSTL5, NFAT5, MED23,
UQCRH, GABRG2, TTC36, OR10G7, PPP1R12B, IL33, SERPINC1, POLM, POLR1B, DHRS9, NMUR2, CLCN5, MPG, FAM216B, DDX27, GNAS, GIMD1, TPX2, ICOS, SEC24C, ELK4, COX15, FGFR4, BRINP2, OR13D1,
TMEM63B, CYLD, CCZ1B, TBR1, CACNA1D, AMTN, SCARB1, PCDHGB3, TTC39C, DHDH, OR51A7, IL22RA2, CUTC, ATP11C, LCE1F, ENPP3, TMPRSS11D, MBNL1, MS4A6E, NEO1, TAS2R39, CLTC, LIPK, PCDHA5, PTP4A1,
S100G, KRTAP6-2, TMEM178A, HIVEP2, NPIPB6, ZNF705A, OR51M1, MCM3AP, ABCC10, RBL1, SPCS2, CLDN14, AK5, GPX8, SULT1B1, MIX23, PRXL2A, SGF29, MINDY2, GALNT17, CFAP73, SSU72L5, OR5D3, GOLGA8Q, CASQ1,
NAT9, CHMP6, FUT2, GFRAL, GFM2, CDCA7, NSA2, APBB1IP, ITM2B, ZBTB8A, SAP30BP, TSPAN33, CELA2B, IPO5, SLITRK5, SULT1C3, AGPAT5, OR2AE1, NEUROD6, DHRS2, TCEAL2, ZNF879, CPLX4, ADH6, ERC2,
OR5V1, RFTN2, ZNF235, OR5F1, UQCRHL, KCNJ2, CRISP2, MS4A4E, PDE6H, EDA, RALGPS2, ARID2, ING4, FBXW10, RECQL5, PCDHGC4, PYROXD1, TRIM49C, ZSCAN30, RPS8, SELENOK, H3-3A, GARIN4, SPATA31F1, DORIP1,
UPK1B, OR1S1, TRIML1, IL18RAP, PLAC8L1, GRID2IP, MMAB, SLC38A3, SREK1, OR4D6, HNRNPA3, CHST12, RRM1, ZC3H12D, ITGB5, SAMD9, PCDHA13, RMDN1, CNGB3, CAPZA1, OR2F1, RPS23, TRIM50, CLEC4G, MTIF2,
ADAMDEC1, CNKSR2, RB1, KLHL7, SERPINB11, EFCAB9, SYNM, ZNF3, ALPK3, TFAP2B, FEZF1, MIA3, SPATS2L, ZNF676, ACSM5, FAM47C, FZD9, LPAR6, PLOD1, ARMCX5, UBB, VCAM1, OR5AK2, APOL6, EIF3CL,
GPRC5C, GNB2, KRTAP9-3, GPR171, DCAF15, NLRP5, MAP4K4, EFR3A, CYP4B1, DZIP3, ST8SIA5, NCK2, BRPF3, UGCG, GAP43, PTCHD4, NRXN1, PLEKHM2, RNF6, MLNR, PKN1, TDRD3, PLSCR4, HAS2, ROBO2,
UNC45A, TRIM74, GPR22, MFAP5, C1GALT1C1, ASB12, XCL2, NOL6, DDR1, LARS2, SPICE1, THRAP3, MCM4, SGPP2, LIX1L, TGIF2LY, PCDHB7, TMTC3, CPNE3, PRMT1, MTDH, RAB9B, RBM11, ZNF18, ZACN,
PSMA6, SRR, ZNF99, COL10A1, LRFN3, GAPVD1, TNFSF13B, AXDND1, UGT2A3, UGT2A2, OR51B6, ARHGAP5, PRKCI, SETDB2, CABYR, SAA4, GPR82, SLC35A1, CLVS1, ATP6V1G2, SPATA21, LYPLAL1, SLC25A4, USP40, LMNTD1,
OR9G4, OR2T5, FKBP6, NFIA, MACROH2A2, SMIM40, H2BC5, PLAAT4, TLCD3B, NOPCHAP1, TRMT9B, TAFA4, POU2AF2, PRRT1B, CIMIP4, PGCKA1, NSRP1, PRKAR2A, PHACTR1, ERGIC2, PDE11A, ABI2, PPFIA4, MOB4, PGR,
OSGEPL1, ZYG11B, FSHB, TTC14, SERPINA9, HTN1, KDM4D, ADNP2, PRAMEF14, ARL4A, MT2A, COPS7A, ATP2C1, PLSCR2, LRRC41, POLDIP3, DUSP21, TIGIT, MRPL44, KPNA7, DEFB116, GPAM, BAG2, FZD6, FGF13,
OR56B1, RHAG, PTBP2, PARP15, NOL11, KRTAP9-8, KRTAP9-4, GALNT6, SLC25A27, CCDC82, OR56A5, STK35, UTP6, TSHZ1, QRSL1, ATOH1, C1D, STX8, CWC15, RTN4IP1, TRAF3IP2, TGFBR2, OR1L6, DTX3L, MATR3,
MED7, OR10A6, IQCC, CRISP1, PKD1L3, SLC46A1, USP25, ARHGEF7, GRHL2, GUK1, VPS45, IFIT2, FAM43B, ZIC1, CDK7, LECT2, GTF2E2, UBTFL1, CFAP52, DYNAP, RNF185, TAF15, CYP39A1, TSPAN1, RAB36,
SRPK2, SLC2A5, AKNA, STX11, CNNM1, FKBP7, FAM13B, SELE, SQOR, RFLNB, FYB1, TLCD4, ATP23, PRAMEF13, CFAP299, IFNAR2-IL10RB, SPICP3, CHMP7, CCDC175, SERPINB3, SPATA19, NYX, CFAP126, RAB27B, LRAT,
AEN, CSDC2, HOXA6, GPR65, PLAC1, INPP1, GLB1L3, ARL9, TAAR6, CHRNA9, CRISPLD1, SSB, DNPEP, CCDC179, LMOD3, PCDHGA4, KCTD20, AAR2, ZNF621, POU1F1, PRAMEF10, NOX4, STAMBPL1, DYNC2LI1, ABT1,
KLRB1, TNXB, CORO7-PAM16, MGME1, SMAD1, PNN, CNPY4, DNAJB13, KRTAP5-10, SEMG1, HVCN1, RPA4, PCDHGB2, DTWD2, PLA2G4A, TMEM150B, ZKSCAN3, TAF6, OR4D10, OR4D11, ECM2, ANKRD36, ALOX15B, EXOSC3, GLTPD2,
CHRM5, AKR1A1, DAZAP2, RCC1, C4BPB, GSTO1, LARP1B, OR5AC2, DNAJB1, ANXA1, LANCL1, OR4M1, HOXD11, AMPD2, CD37, ZNF483, ZNF484, IDNK, OSBPL10, KRTAP4-8, ZNF160, HACD3, NDUFB5, ANKRD49, SLC10A7,
CYP4A22, SPAG1, P4HTM, ADCYAP1, ZC4H2, RAD52, STK31, IFT80, MYO16, RASSF3, SLC43A3, OR51T1, MUC20, NPIPA5, SPDYE11, OR52B4, MROH2B, KNSTRN, LY6G6F, KRTAP4-11, SLC26A11, FAM221A, ARHGEF10, SEPSECS, UFC1,
MRPL54, KRT28, NCF2, OR2B6, SCOC, DIS3L, TSG101, THAP5, PPP1R9A, DEFB103A, TMEM144, PIGL, GMEB2, IFT22, SNX21, PYDC2, LCA5, VIM, ESM1, PIK3CG, KRTAP22-1, DTX4, DTX2, NUP205, ZFP2,
RGS21, PNPLA8, NPIPB7, SLC22A8, HADH, MRPS33, F8, VSIG1, MYL10, COMMD4, SPRR2A, DPP6, TNNC2, CXCL10, PLEKHA2, RIPK4, CRYBG1, SNU13, CYRIA, REXO5, TCIM, PLAAT1, GARIN1A, IHO1, H2AC7,
OR52P1, SPDYE12, NPIPB12, NICOL1, TMT1A, MBD3L2B, SSU72L2, SPMAP1, CT47C1, KRABD5, NGLY1, ENOX2, PKHD1L1, IFI44, LHFPL3, SERPINB13, RGSL1, PLRG1, HBE1, TBK1, ANXA3, SLC10A5, HEXIM2, KCNJ5, CPNE6,
LTBP4, TNFRSF19, OR51B5, WBP11, ZMYM6, HBG2, H1-7, OR14L1, SRBD1, GSDMC, GCNT3, RAB33B, ZNF304, OR2T35, ZNF410, TMEM252, KRTAP3-1, IFT43, ANKDD1B, PDHA2, RFPL4B, LSM8, CKMT1A, CKMT1B, RPAIN,
GNE, AGAP3, ARL13A, MAPKAPK2, FBXO40, KIAA1210, MRPL19, DDX25, CCL15, OR52K1, TRIM58, SNURF, CPA2, SPO11, KLF5, NOX5, KIF7, CLRN1, VNN1, KLHL5, GPR15, PLXNC1, SLC14A2, RBMXL3, KRTAP19-5,
OLR1, PHC1, IL13RA2, DYTN, GBA3, BOLL, ACLY, TRIM23, DNAJC24, DNAJC21, ARHGEF9, PARL, ADGRF4, GLRX, CYP4Z1, NCAPG, ANKRD1, ST18, SMG8, SH3YL1, OR14A2, LOXL1, OR10T2, MYRIP, KAT2B,
OR4E1, TMEM222, SNAI2, KCNU1, GORASP2, LGALS3, MID1IP1, TTC8, MMP26, LBX1, SEC24A, STX7, PFDN2, OR4C15, INIP, OR1L1, ATF6, ALDH16A1, OR12D2, GIMAP4, UCN3, CACNA1C, DCDC1, DUSP11, IL5RA,
IPCEF1, PCDHB8, NDST4, SLMAP, MAGEA8, ACTG2, MAGEB10, LCE1C, NOTO, MBNL2, FSIP2, P2RY1, NSMCE1, MALSU1, MOSPD3, OR5H1, RAB43, POMC, PTPRU, IFIT5, ACMSD, DSG1, LRP12, TIPE3, CNOT2,
CCDC126, PPM1E, GTF2E1, COX8C, GPSM2, MYC, FRMD4A, TMPRSS2, RGMB, JADE3, OTUD3, TNNC1, YIPF4, RALGAPB, MEAK7, H2AC25, MINDY4B, SERTM2, NHERF4, ARHGAP11A-SCG5, OR52N5, WDR17, CLEC4A, CHCHD5, STIM1,
AARD, WDR3, KRTAP19-3, SLC19A1, ADAMTS19, METTL21C, DCLRE1B, TCAF1, CRLS1, BTK, ENPEP, SEMA6D, PDE6C, BCL2L2-PABPN1, CD2, PLEKHG7, RPL36A, TMEM179, ZNF445, RANGRF, ACYP1, COMMD5, GCNA, LOC101928965, SLC60A2,
CT45A8, FCER1G, ITCH, FAM151A, MCCC1, OR8J2, COX5A, TRMT112, CRCP, TP63, RHBDD2, HLA-DQA2, SIRPD, TAS2R20, OR5W2, RPS21, TRIM59, NREP, CLASRP, CDH15, AKNAD1, TPSB2, OTUB1, POLR3G, HOXD4,
RBCK1, TMEM207, TBC1D19, NAALADL2, LYG1, DDB2, CT55, ERICH5, CNTF, PCTP, ALDH1L1, WDR70, AGO3, PHYHD1, LDLRAD4, KCNJ15, LACTB, OR2H1, GRIK5, ATP6V1C1, TAS2R40, NMRK2, DNAH9, MEIOB, PPP6R3,
TRIM64C, SPINT2, AMPD1, AREG, PRDX5, GRM3, SNRNP70, ALDH8A1, FAM9B, RAD50, MPP7, SUMF2, ASS1, CYP27B1, ATG4D, CFLAR, NT5E, TIMMDC1, KIF24, COPG1, CBY1, PPT2, NAA15, CLCC1, PRKAB2,
FAM3C, NME2, KRCC1, UNC13B, CAPNS1, TMEM248, PCDHB9, LIPH, NIPSNAP3B, ZBTB5, ARID3B, IFNA8, IFT140, HABP2, EIF2AK1, PPP1R15A, ATP13A3, PEX5, PTPRA, PPP1R42, RERG, PPIL2, ZNF575, ZNF578, CENPC,
PPP2R1A, WDPCP, OSCP1, CCDC125, SPDYE17, GKN2, ADPRH, ZNF460, ZNF680, SOAT2, UGT2A1, KGD4, PDCD6IP, OR4A5, SPATA31C1, TUBGCP5, SUDS3, HEXD, CRAMP1, H2AL3, CAVIN4, ZNF723, MEIOC, OTULIN-DT, OR5BS1

Set: DLX6
distal-less homeobox 6. This gene encodes a member of a homeobox transcription factor gene family similiar to the Drosophila distal-less gene. This family is comprised of at least 6 different members that encode proteins with roles in forebrain and craniofacial development. This gene is in a tail-to-tail configuration with another member of the family on the long arm of chromosome 7. [provided by RefSeq, Jul 2008] (NCBI Entrez Gene Database, 1750)
Link: https://ncbi.nlm.nih.gov/gene/1750
